Pathway: oxidative stress response pathway
Species: Rattus norvegicus
Database: Rat Genome Database Pathway Ontology annotations
Description: Oxidative stress occurs when the redox balance between pro- and anti-oxidants is upset due to an increase in endogenous or exogenous pro-oxidant stimuli. The response triggers the upregulation of antioxidant and detoxification systems. Oxidants can also act as second messengers to trigger a variety of cellular signaling pathways.
Identifier: PW:0000378
Parent terms: is a stress response pathway
Child terms with annotated genes: nuclear factor, erythroid 2 like 2 signaling pathway (27); glutathione conjugation pathway (15); transport pathway for the elimination of drugs, endogenous or exogenous compounds and metabolites (18)
Evidence codes: IDA direct assay

Genes annotated directly (3):
- Hmox1 (heme oxygenase 1): IDA PMID:29091898
- Nfe2l2 (NFE2 like bZIP transcription factor 2): IDA PMID:29091898
- Nqo1 (NAD(P)H quinone dehydrogenase 1): IDA PMID:12603827; IDA PMID:29091898

Further genes annotated to more specific terms (58):
Gsto1, Rbx1, Abcc6, Slco4c1, Gstm3, Pgam5, Gsk3a, Cul3, Abcc1, Gsta2, Pten, Slco1a8, Mafk, Gstm2, Slco1a4, Abcc4, Crebbp, Slco1a6, Slco1b2, Ikbkb, Slc22a7, Abcc5, Sqstm1, Gstm7, Abcc10,
Abcc2, Brca1, Chd6, Mafg, Gstt2, Maff, Ncoa3, Slco4a1, Abcc3, Dpp3, Gstm5, Btrc, Gstm1, Gsta1, Gsta4, Gstm5l, Abcc12, Rnf4, Skp1, Cdkn1a, Gadd45gip1, Siah2, Gstt1, Gsk3b, Palb2,
Keap1, Slco1c1, Gsto2, Gstp1, Cul1, Abcb4, Slc22a6, Gstk1
